# snRNA export from nucleus (GO:0006408)

Organism: Homo sapiens
Source: miEAA, GO Annotations indirect mature

microRNAs (243):
hsa-miR-450a-1-3p, hsa-miR-143-5p, hsa-miR-6134, hsa-miR-1251-3p, hsa-miR-93-3p, hsa-miR-6851-5p, hsa-miR-4770, hsa-miR-7106-5p, hsa-miR-10a-5p, hsa-miR-6877-5p, hsa-miR-339-5p, hsa-miR-766-3p, hsa-miR-301a-3p, hsa-miR-3689b-3p, hsa-miR-150-3p, hsa-miR-30c-1-3p, hsa-miR-4703-3p, hsa-miR-513a-5p, hsa-miR-6778-3p, hsa-miR-3199, hsa-miR-3689d, hsa-miR-4425, hsa-miR-6799-5p, hsa-miR-7977, hsa-miR-525-5p,
hsa-miR-122-5p, hsa-miR-1244, hsa-miR-520a-5p, hsa-miR-4430, hsa-miR-4321, hsa-miR-6811-3p, hsa-miR-7-1-3p, hsa-miR-194-3p, hsa-miR-6742-3p, hsa-miR-1304-3p, hsa-miR-1827, hsa-miR-299-5p, hsa-miR-6895-3p, hsa-miR-6071, hsa-miR-4772-3p, hsa-miR-650, hsa-miR-3183, hsa-miR-192-5p, hsa-miR-6516-5p, hsa-miR-5699-3p, hsa-miR-3190-5p, hsa-miR-149-3p, hsa-miR-19b-3p, hsa-miR-6818-3p, hsa-miR-7-2-3p,
hsa-miR-4786-5p, hsa-miR-325, hsa-miR-6783-3p, hsa-miR-372-5p, hsa-miR-4298, hsa-miR-2467-3p, hsa-miR-510-5p, hsa-miR-7846-3p, hsa-miR-3121-5p, hsa-miR-4781-3p, hsa-miR-4443, hsa-miR-1303, hsa-miR-6847-3p, hsa-miR-570-3p, hsa-let-7e-5p, hsa-miR-6785-5p, hsa-miR-6787-3p, hsa-miR-27b-3p, hsa-miR-224-3p, hsa-miR-6504-3p, hsa-miR-6513-3p, hsa-miR-769-5p, hsa-miR-3941, hsa-miR-3689a-3p, hsa-miR-30c-2-3p,
hsa-miR-769-3p, hsa-miR-214-5p, hsa-miR-1273h-5p, hsa-miR-143-3p, hsa-miR-4674, hsa-miR-24-3p, hsa-miR-4668-5p, hsa-miR-4423-5p, hsa-miR-6758-5p, hsa-miR-3652, hsa-miR-665, hsa-miR-4433b-5p, hsa-miR-887-5p, hsa-miR-4695-3p, hsa-miR-4284, hsa-miR-3913-5p, hsa-miR-6836-3p, hsa-miR-504-3p, hsa-miR-4784, hsa-miR-5693, hsa-miR-548c-3p, hsa-miR-5698, hsa-miR-6513-5p, hsa-miR-3152-5p, hsa-miR-8485,
hsa-miR-329-3p, hsa-miR-4714-5p, hsa-miR-7847-3p, hsa-miR-6501-5p, hsa-miR-1228-3p, hsa-miR-371a-5p, hsa-miR-3150b-3p, hsa-miR-6832-5p, hsa-miR-4293, hsa-miR-4794, hsa-miR-5192, hsa-miR-616-5p, hsa-miR-6739-5p, hsa-miR-6165, hsa-miR-103b, hsa-miR-6765-3p, hsa-miR-6499-3p, hsa-miR-4666a-5p, hsa-miR-3692-5p, hsa-miR-6882-3p, hsa-miR-514a-5p, hsa-miR-4789-3p, hsa-miR-593-3p, hsa-miR-664a-5p, hsa-miR-4481,
hsa-miR-556-3p, hsa-miR-7705, hsa-miR-362-3p, hsa-miR-483-5p, hsa-miR-4662a-5p, hsa-miR-6779-5p, hsa-miR-222-3p, hsa-miR-455-3p, hsa-miR-6733-5p, hsa-miR-6732-3p, hsa-miR-371b-5p, hsa-miR-3121-3p, hsa-miR-1297, hsa-miR-10a-3p, hsa-miR-4719, hsa-miR-603, hsa-miR-3689c, hsa-miR-34a-5p, hsa-miR-575, hsa-miR-215-5p, hsa-miR-6880-5p, hsa-miR-4722-5p, hsa-let-7a-5p, hsa-miR-4704-3p, hsa-miR-4684-5p,
hsa-miR-642b-3p, hsa-miR-216a-5p, hsa-miR-6852-5p, hsa-miR-4264, hsa-miR-4745-5p, hsa-miR-6829-3p, hsa-miR-30b-3p, hsa-miR-4723-3p, hsa-miR-877-5p, hsa-miR-197-3p, hsa-miR-378g, hsa-miR-193a-5p, hsa-miR-4433a-5p, hsa-miR-4797-3p, hsa-miR-3122, hsa-miR-3612, hsa-miR-4693-3p, hsa-miR-4728-5p, hsa-miR-8052, hsa-miR-4259, hsa-miR-141-5p, hsa-miR-4732-5p, hsa-miR-3149, hsa-miR-6791-3p, hsa-miR-518c-5p,
hsa-miR-4437, hsa-miR-3664-5p, hsa-miR-6514-3p, hsa-miR-4307, hsa-miR-6854-5p, hsa-miR-27a-3p, hsa-miR-26b-5p, hsa-miR-10b-5p, hsa-miR-3926, hsa-miR-512-5p, hsa-miR-4786-3p, hsa-miR-1302, hsa-miR-431-5p, hsa-miR-6849-3p, hsa-miR-744-3p, hsa-miR-377-5p, hsa-miR-4715-5p, hsa-miR-6788-5p, hsa-miR-545-5p, hsa-miR-6781-5p, hsa-miR-6083, hsa-miR-6769b-3p, hsa-miR-939-3p, hsa-miR-6858-3p, hsa-miR-1910-3p,
hsa-miR-31-3p, hsa-miR-6883-5p, hsa-miR-4261, hsa-miR-4670-3p, hsa-miR-373-5p, hsa-miR-6866-5p, hsa-miR-6881-3p, hsa-miR-365a-5p, hsa-miR-522-3p, hsa-miR-411-5p, hsa-miR-6736-3p, hsa-miR-5690, hsa-miR-6856-5p, hsa-miR-6088, hsa-miR-4774-3p, hsa-miR-516b-5p, hsa-miR-6834-3p, hsa-miR-7111-3p, hsa-miR-548s, hsa-miR-6511a-5p, hsa-miR-4465, hsa-miR-3135b, hsa-miR-4679, hsa-miR-532-5p, hsa-miR-6780a-5p,
hsa-miR-655-5p, hsa-miR-3692-3p, hsa-miR-26a-5p, hsa-miR-642a-3p, hsa-miR-365b-5p, hsa-miR-8062, hsa-miR-3613-3p, hsa-miR-3153, hsa-miR-4421, hsa-miR-3674, hsa-miR-6780a-3p, hsa-miR-6069, hsa-miR-4676-5p, hsa-miR-3925-3p, hsa-miR-6086, hsa-miR-383-3p, hsa-miR-1343-3p, hsa-miR-5589-3p
